# positive regulation of protein localization to kinetochore

Organism: Gallus gallus
Source: Gene Ontology annotations
Aspect: biological process
Evidence codes: IEA electronic annotation; ISS sequence or structural similarity

Any process that activates or increases the frequency, rate or extent of protein localization to kinetochore.

Genes annotated directly (2):
- TRAPPC12 (trafficking protein particle complex 12): involved in, IEA
- CENPQ (centromere protein Q): involved in, ISS

Identifier: GO:1905342
Synonyms: positive regulation of protein localisation to kinetochore; up regulation of protein localisation to kinetochore; up regulation of protein localization to kinetochore; up-regulation of protein localisation to kinetochore; up-regulation of protein localization to kinetochore; upregulation of protein localisation to kinetochore
Parent terms: is a positive regulation of protein localization; is a regulation of protein localization to kinetochore
Regulates: positively regulates protein localization to kinetochore
